Set: RPB7
Species: Saccharomyces cerevisiae
Database: YeastEnrichr library PPI Hubs BioGRID 2018
Set type: interaction partners of the named gene

Genes (62):
RPC10 PAT1 NAB2 CDC73 RTR1 NRD1 DHH1 IWR1 RPG1 BRE2 TFB2 LSM2 RPB2 RPB7 POP2 RPB5 DGR2 MPT5 RGR1 SPT5 SPT4 TFG2 RPB4 CRM1 SRB4
MES1 RPB11 RPO21 CCR4 SUB1 RPB9 GAR1 CCT3 RPB10 SRO9 HCR1 RPB3 TPK1 RSP5 HHT1 SAT4 TAF14 TPK2 CET1 ASR1 SMT3 RPH1 CEG1 TFA1 RPO26
SWI3 PUF2 RPB8 SSB2 AOS1 NPA3 SET2 TFG1 NIP1 BFR1 SNR30 SPT16
